Regulator: STAT5B (signal transducer and activator of transcription 5B)
Organism: Homo sapiens
Source: RegNetwork

Targets (227):
PPP2CA, ARMC8, OSM, TSPAN6, DPYD-AS1, LOC100129046, DAAM1, PIAS4, C1QTNF1, PAX5, NR3C1, ABL1, UTP15, CXCR4, COL6A5, PDLIM2, PIAS3, NHLH2, YTHDF2, MIR20A, HCN4, IGF1, MIR19A, JAK1, CTLA4,
CASR, MIR3124, ZNF579, LTB4R2, CCND2, MIR218-2, MAPK14, PRF1, LAMA1, HYPK, CERS6, PCLO, STAP2, MIR18A, JAK3, KLF9, GNAI1, SHC1, KCNQ5-AS1, MANSC1, TBC1D5, MIR17, POU2F1, RYR2, RASA4CP,
INSR, SOCS4, JAK2, ETS1, ERBB4, PTPN2, CSN1S1, MUC13, MORF4L2-AS1, EXOC3, DSE, CPAP, SOCS7, IL6ST, BCL6, NFIA, STAT5B, H1-8, BCR, IKZF4, MIR494, MIR329-1, PRR5L, HOXC8, STRADA,
SOCS2, TIMP3, STAT3, DUSP1, PTPN1, PPARG, ATP1A2, SGIP1, GJA5, FUT8, TYK2, NHLRC1, ENPP2, NCOR2, AP1G2, ELP2, ESCO2, FAAP20, IL2RB, KCNJ2-AS1, AP4M1, MIR3162, MUC1, IMP3, MIR4776-2,
SFMBT2, WDR25, RARA, TSN, MSX1, MIR92A1, FLT3, UBD, NRXN3, LRP6, MIR323A, CCND3, CD226, LINC00992, PIAS1, ESR2, LIMS1, PDGFRA, PIM1, TNF, MIR380, EP300, SH3GL2, CRKL, PIM2,
VAX1, CACNA1E, GAD1, IFNG, F2RL1, ETS2, MAPK12, IRF9, ANGPTL4, STAT1, IL2RA, MIR19B1, OR2K2, CD247, CD40, CRK, VWA7, SLAMF8, ANXA7, TBXT, GRIA2, CISH, TCN2, MAPK10, VEPH1,
OR10J3, PCDH19, PDIA5, ANKRD34C-AS1, GHR, PTTG1IP, ETFDH, MIR1295B, PRR3, MIR329-2, CREBBP, RBM18, STC1, ESR1, GJA10, SLC22A15, CTPS1, MYC, SLC26A4, MAPK1, MGAT4A, ECEL1, ZPBP, MTX3, CLIC4,
STAT5A, PCDHB11, SDC4, WIPF1, PTPN6, CEL, KCTD1, MIR1197, PGRMC1, PDGFRB, PIAS2, NMI, VNN3P, PAM, RNMT, LONRF1, LINC01343, OLFML1, OR6C3, KRT15, CCND1, FAM13C, OXGR1, MIR758, MIR4657,
EGFR, SRC, CBL, TEK, SNX16, PFKFB4, BMP15, SLAMF1, KIT, BCL2L1, SOCS1, PCDHB12, IL7R, XPO5, SOCS5, SLC16A1, PTPN11, SOCS3, MIR3945, MEF2C, XKR6, MIR17HG, SGPP1, IFT70B, EPOR,
PCDHB13, MET
